TG(20:3(5Z,8Z,11Z)/16:1(9Z)/20:5(5Z,8Z,11Z,14Z,17Z))
Homo sapiens, Harmonizome dataset HMDB Metabolites of Enzymes

Link: http://www.hmdb.ca/metabolites/HMDB51027
Set type: metabolite
Association: protein-metabolite associations by manual literature curation
Measurement: association by literature curation

Genes (34):
LIPG, LIPC, APOE, MOGAT3, CETP, APOA1, PNPLA4, LIPE, CD36, CPT1A, MGLL, MOGAT1, PNLIP, APOB, MOGAT2, PLB1, APOA5, LPL, SLC27A1, P4HB, DGAT1, PNLIPRP1, PNPLA3, LIPA, LIPF,
PNLIPRP2, CEL, CPT2, APOC3, APOA4, CPT1B, CES1, MTTP, DGAT2
